Organism: Homo sapiens
Source: ChEA3 tissue library, adipose
Content: genes co-expressed with the factor in samples of this tissue

Co-expressed genes (300):
ID1 RASIP1 KIF26A SOX18 BCAM LYL1 JUND NHERF2 MAP3K11 NPDC1 KANK3 CROCC NOTCH1 JAG2 EGFL7 LIMS2 PALM PKD1P6 LTBP4 BAHCC1 FBRSL1 LRP5 TNS2 PACS2 CASKIN2
ZBTB46 SEMA4C INF2 PRR12 PPP1R13B LAMA5 BRD1 EXOC3L2 CRIP2 SOX17 LIPE TINAGL1 SOD3 ERF NPIPA1 ZMIZ2 EXD3 SEMA6B TNK2 EPHB4 SETD1B BICRA SPNS2 LTBP3 KIFC3
ITGB4 SCARF1 PTP4A3 TAMALIN SETD1A ZBTB7A PITPNM2 HSPG2 SLC12A7 PKD1 SH2D3C REXO1 TMC6 SKI MAFK ZNF865 PNPLA2 MICAL3 RAB11B TRIM47 ZMIZ1 RNPEPL1 TNXB PRKD2 CIMAP1B
MED15 LZTS2 ULK1 EHMT1 CBFA2T3 ZNF276 TMEM259 PCDH1 ZDHHC8 VWA1 TRIM8 GPR4 AC255361.1 ADM5 RHOB H1-10 TCF7L1 HIC1 ARHGEF1 IER2 LFNG CPLX1 INPP5E WDR90 MUM1
EGFL8 MTA1 GAK DAB2IP AVPR2 CFD TLNRD1 SIGIRR TMEM88 NFATC1 MYO15B SHANK3 LHX6 CTIF ATN1 LOC440461 LRCH4 TCF15 MYH14 ASPNAT NOTCH3 VPS37B PNPLA7 FOXP4 FBRS
BRF1 TPPP UCKL1 CRTC1 HSPA12B TNRC18 ZFP36L1 MAPK8IP3 STARD8 TMEM204 YPEL3 RP11-274B21.3 DTX2 RTEL1-TNFRSF6B CHERP SPSB3 FHIP2B KMT2B LENG8 COL18A1 PHRF1 PRR14 ABHD17A RBPMS ARHGEF4
ZNF358 ARHGAP27 C2CD4C MEF2D ARRDC1 DLL1 TBC1D17 CLDN5 CDC42EP1 GJA4 GIGYF1 CDK10 WWC3 RXRA FLYWCH1 PLIN5 DGKZ MZF1 PHF2 RIPOR1 BRD4 PKN3 PLEKHG5 PTPRF MED25
HES5 SFSWAP SAFB2 PML NCOR2 SIN3B RAI1 NELFA CDKN1C EHD2 HLX CDH23 MBD6 CREBBP TLE2 KANK2 PPP1R12C GRK2 PIM3 C1orf159 SLC2A4RG TSC2 SSH3 MYO7B CDC42BPB
DHH ZNF703 CCM2L ABCA2 NFIX KLF4 RFX1 ARHGAP4 TAOK2 TMEM255B MAP3K10 SOX13 MLLT1 GIT1 CORO7 JUN KLHDC4 FAM193A KLC1 GPR146 NOS3 ECE1 CHRD ARHGEF17 PLVAP
NPEPL1 ZNF467 GIMAP1-GIMAP5 PPP1R13L SYVN1 DMWD PI4KAP2 SSBP4 NOXA1 AC138969.4 CTBP1 HSF4 DOCK6 ZC3H3 PLXND1 NISCH NFIC CDC42EP2 DCHS1 PIK3C2B SF3A2 ADCY4 CYBC1 GAS2L1 ARHGAP45
GSDMD CAMTA2 DIDO1 ANKS3 MIB2 SH3GLB2 KMT2D TUBGCP6 CCDC88C NEIL1 DNM2 FOXS1 PLA2G6 BOC RELA CIC RHOT2 NBEAL2 ARHGAP17 EML3 CACTIN DUSP8 RP4-669L17.8 GSC MAP3K6
PLIN4 GNG7 SLC52A3 CLEC14A RADIL CSNK1E TESK1 TRARG1 AKAP17A FRMD1 TNFRSF14 SRRM2 WNT11 RALGDS TLE3 DDX51 C1QTNF4 GTPBP6 ADAMTS10 PER1 PLEKHG3 ARHGAP33 MAP2K7 IQSEC1 SIPA1

Transcription factor: KLF2 (KLF transcription factor 2)
